Organism: Xenopus laevis
Source: Alliance of Genome Resources disease annotations
Evidence codes: IEA electronic annotation

Associated genes (2):
- mybpc1.L (myosin binding protein C1 L homeolog): implicated via orthology, IEA based on MYBPC1 (Hsa)
- mybpc1.S (myosin binding protein C1 S homeolog): implicated via orthology, IEA based on MYBPC1 (Hsa)

Disease: distal arthrogryposis type 1B
A distal arthrogryposis type 1 that has material basis in heterozygous mutation in the MYBPC1 gene on chromosome 12q23.2.
Identifier: DOID:0111598
Synonyms: DA1B
Parent terms: is a autosomal dominant disease; is a distal arthrogryposis type 1
